Central nervous system demyelination
Homo sapiens, Enrichr library DisGeNET

Set type: genes associated with a disease
Resource: https://www.disgenet.org

Genes (48):
NDUFAF6, ALDH3A2, COX15, SDHA, SURF1, TLR2, MLC1, NR0B2, PTPN6, NDUFA12, MAT1A, GJB1, NDUFA9, FN1, LOC102724560, CBS, NDUFAF2, EIF2B3, NDUFA2, LRPPRC, EIF2B5, NDUFS3, MOG, EIF2B4, ACOX1,
BCS1L, NDUFS8, NDUFS7, SUMF1, FAS, EIF2B1, ASPA, LMNB1, FOXRED1, MTTP, EIF2B2, DARS2, PSAP, NDUFA10, MAG, PDYN, CSF1R, PEX19, NDUFS4, GALC, COX10, IL2, GJC2
